Organism: Homo sapiens
Source: Enrichr library GeDiPNet 2023
Set type: genes associated with a disease
Resource: http://gedipnet.bicnirrh.res.in/

Genes (189):
ADH1C, ADNP, ADORA2A, AGA, AIFM1, AIMP1, ANO6, ARNT2, ARX, ASPA, ASXL3, ATAD1, ATAD3A, ATXN10, ATXN2, ATXN3, ATXN8OS, B3GALNT2, BHLHE41, BSCL2, CACNA1D, CASK, CC2D1A, CDH23, CDKL5,
CHD8, CHRNA4, CHRNB2, CISD2, CLIP1, CORIN, CRADD, CRBN, CTNNB1, DBH, DCPS, DCTN1, DDC, DEAF1, DELEC1, DNAJC13, EDC3, EHMT1, EIF4G1, EML1, ENPP6, EPG5, EPM2A, EZR, FBXO31,
FBXO7, FERRY3, FGFR1, FLII, FLT1, FMN2, FRRS1L, GABBR2, GABRB3, GATAD2B, GBA1, GCH1, GIGYF2, GLRA1, GLRB, GLUD2, GNAO1, GNS, GPHN, GRIK2, HDAC4, HDAC8, HDC, HESX1, HGSNAT,
HIBCH, HNMT, HTR7, IDUA, IL1B, IQSEC2, KCNA1, KDM5B, KMT2A, LHX3, LHX4, LIAS, LINC00989, LINS1, LMAN2L, LMX1B, LRRK2, MAN1B1, MAPT, MBD5, MBOAT7, MECP2, MED23, MED25, MEIS1,
METTL23, MFSD8, NAGLU, NDP, NDST1, NEUROD2, NHLRC1, NIPBL, NKX2-1, NR4A2, NSDHL, NSUN2, NTF3, OTX2, PGAP1, PIGC, PIGP, PIGQ, PNKP, POMC, POU1F1, PPT1, PRKDC, PRNP, PROKR2,
PROP1, PRSS12, RAD21, RAI1, RFX3, RSRC1, RTTN, SARDH, SARS1, SATB2, SCFD2, SCN2A, SEPSECS, SEPTIN9, SETD5, SGSH, SIK1, SIN3A, SLC18A2, SLC25A22, SLC2A1, SLC45A1, SLC6A3, SLC6A5, SLC9A6,
SLITRK1, SMARCC2, SMC1A, SMC3, SNCA, SNCAIP, SOX2, SOX3, SPART, SPR, ST3GAL3, STAG2, STOX1, STXBP1, TBP, TCF20, TECR, TFAP2B, THRA, THRB, TNIK, TRAPPC9, TRHR, TRIM8, TRIO,
TSHB, TSHR, TUSC3, USP8, VPS13A, VPS35, WARS2, WASHC4, WDR17, WDR27, WDR4, WDR45, WFS1, ZC3H14

Set: Sleep Disorders
